GOMF_CHLORIDE_TRANSMEMBRANE_TRANSPORTER_ACTIVITY
Mus musculus, MSigDB 2026.2.Mm, GO molecular function

chloride transmembrane transporter activity

Exact source: GO:0015108

Members (129):
Ano1 Ano10 Ano2 Ano4 Ano5 Ano6 Ano7 Ano8 Ano9 Apol10a Apol10b Apol11a Apol11b Apol7a Apol7b Apol7c Apol7e Apol8 Apol9a Apol9b Aqp6 Best1 Best2 Best3 Bsnd
Cftr Chgb Chrm5 Clca1 Clca2 Clca3a1 Clca3a2 Clca3b Clca4a Clca4b Clcc1 Clcn1 Clcn2 Clcn3 Clcn4 Clcn5 Clcn6 Clcn7 Clcnka Clcnkb Clic1 Clic3 Clic4 Clic5 Clic6
Gabra1 Gabra2 Gabra3 Gabra5 Gabra6 Gabrb1 Gabrb2 Gabrb3 Gabrd Gabre Gabrg2 Gabrg3 Gabrp Gabrq Gabrr1 Gabrr2 Gabrr3 Glra1 Glra2 Glra3 Glra4 Glrb Mfsd8 Nmur2 Oca2
Pacc1 Slc12a1 Slc12a2 Slc12a3 Slc12a4 Slc12a5 Slc12a6 Slc12a7 Slc12a8 Slc12a9 Slc17a6 Slc17a7 Slc17a8 Slc18a1 Slc18a2 Slc1a1 Slc1a4 Slc1a7 Slc22a1 Slc22a3 Slc25a14 Slc25a27 Slc26a1 Slc26a10 Slc26a11
Slc26a2 Slc26a3 Slc26a4 Slc26a5 Slc26a6 Slc26a7 Slc26a8 Slc26a9 Slc4a1 Slc4a10 Slc4a2 Slc4a3 Slc4a8 Slc4a9 Slc6a1 Slc6a11 Slc6a12 Slc6a13 Slc6a18 Slc6a2 Slc6a3 Slc6a4 Slc6a6 Slc6a8 Tmc4
Ttyh1 Ttyh2 Ttyh3 Ucp2
